# tied

Organism: Homo sapiens
Source: Harmonizome dataset GeneRIF Biological Term Annotations
Set type: biological term
Association: gene-biological term associations from literature-supported statements describing functions of genes
Measurement: association by literature curation

Genes (7):
ASPM, BAD, BCL2L1, CALB1, CDC42, MBD5, SLC12A2
